Transcription factor: Tcf3 (transcription factor 3)
Species: Mus musculus
Database: TFLink, small-scale evidence

Targets (44):
- Acta2 (actin alpha 2, smooth muscle, aorta): chromatin immunoprecipitation assay, inferred by curator [GTRD, TRRUST]; PMID 29087512, 27924024, 12663487
- Adipoq (adiponectin, C1Q and collagen domain containing): inferred by curator [TRRUST]; PMID 18669923, 29087512
- Aicda (activation-induced cytidine deaminase): chromatin immunoprecipitation assay, inferred by curator [GTRD, TRRUST]; PMID 29087512, 27924024, 24747958
- Atxn3 (ataxin 3): chromatin immunoprecipitation assay, inferred by curator [GTRD, TRRUST]; PMID 15233999, 29087512, 27924024
- Ccl21a (C-C motif chemokine ligand 21 (serine)): inferred by curator [TRRUST]; PMID 29087512, 20022378
- Ccl21b (C-C motif chemokine ligand 21B (leucine)): inferred by curator [TRRUST]; PMID 29087512, 20022378
- Ccl21c: inferred by curator [TRRUST]; PMID 29087512, 20022378
- Ccnd3 (cyclin D3): chromatin immunoprecipitation assay, inferred by curator [GTRD, TRRUST]; PMID 29087512, 27924024, 15367695
- Cd19 (CD19 antigen): chromatin immunoprecipitation assay, inferred by curator [GTRD, TRRUST]; PMID 29087512, 27924024, 20022378
- Cd5 (CD5 antigen): chromatin immunoprecipitation assay, inferred by curator [GTRD, TRRUST]; PMID 27924024, 29087512, 15001710
- Cd7 (CD7 antigen): chromatin immunoprecipitation assay, inferred by curator [GTRD, TRRUST]; PMID 27924024, 29087512, 18355446
- Cd79a (CD79A antigen (immunoglobulin-associated alpha)): chromatin immunoprecipitation assay, inferred by curator [GTRD, TRRUST]; PMID 12446773, 29087512, 12415115, 27924024
- Cdh1 (cadherin 1): inferred by curator [TRRUST]; PMID 29087512, 11309385, 23555842
- Cdkn1a (cyclin dependent kinase inhibitor 1A): chromatin immunoprecipitation assay, inferred by curator [GTRD, TRRUST]; PMID 18211587, 29087512, 27924024
- Ckm (creatine kinase, muscle): inferred by curator [TRRUST]; PMID 18211587, 29087512
- Cldn4 (claudin 4): chromatin immunoprecipitation assay, inferred by curator [GTRD, TRRUST]; PMID 29087512, 21325057, 27924024
- Col2a1 (collagen, type II, alpha 1): chromatin immunoprecipitation assay, inferred by curator [GTRD, TRRUST]; PMID 19828133, 29087512, 27924024
- Ebf1 (early B cell factor 1): chromatin immunoprecipitation assay, inferred by curator [GTRD, TRRUST]; PMID 12477815, 18538592, 27924024, 29087512, 17101802
- Epb42 (erythrocyte membrane protein band 4.2): chromatin immunoprecipitation assay, inferred by curator [GTRD, TRRUST]; PMID 16800816, 29087512, 27924024
- Esrrb (estrogen related receptor, beta): chromatin immunoprecipitation assay, inferred by curator [GTRD, TRRUST]; PMID 29087512, 27924024, 18483421
- Foxo1 (forkhead box O1): chromatin immunoprecipitation assay, inferred by curator [GTRD, TRRUST]; PMID 21972416, 29087512, 27924024
- Foxp3 (forkhead box P3): inferred by curator [TRRUST]; PMID 21131965, 29087512
- Id1 (inhibitor of DNA binding 1, HLH protein): chromatin immunoprecipitation assay, inferred by curator [GTRD, TRRUST]; PMID 17490644, 29087512, 27924024
- Igk (immunoglobulin kappa chain complex): inferred by curator [TRRUST]; PMID 1714414, 12415115, 9671474, 22544934, 29087512; inferred by curator [TRRUST]; PMID 1714414, 12415115, 9671474, 22544934, 29087512
- Igkv10-96 (immunoglobulin kappa variable 10-96): inferred by curator [TRRUST]; PMID 1714414, 12415115, 9671474, 22544934, 29087512
- Igll1 (immunoglobulin lambda-like polypeptide 1): chromatin immunoprecipitation assay, inferred by curator [GTRD, TRRUST]; PMID 29087512, 12415115, 27924024
- Insm1 (insulinoma-associated 1): chromatin immunoprecipitation assay, inferred by curator [GTRD, TRRUST]; PMID 27924024, 29087512, 17300785
- Kit (Kit proto-oncogene receptor tyrosine kinase): chromatin immunoprecipitation assay, inferred by curator [GTRD, TRRUST]; PMID 29087512, 27924024, 12239153
- Lef1 (lymphoid enhancer binding factor 1): chromatin immunoprecipitation assay, inferred by curator [GTRD, TRRUST]; PMID 22573616, 29087512, 27924024
- Myl2 (myosin, light polypeptide 2, regulatory, cardiac, slow): chromatin immunoprecipitation assay, inferred by curator [GTRD, TRRUST]; PMID 27924024, 29087512, 8394227
- Nanog (Nanog homeobox): chromatin immunoprecipitation assay, inferred by curator [GTRD, ORegAnno, PAZAR, TRRUST]; PMID 16894029, 21402155, 26578589, 18971253, 27924024, 18483421 and 1 more
- Neurog1 (neurogenin 1): chromatin immunoprecipitation assay, inferred by curator [GTRD, TRRUST]; PMID 24832538, 29087512, 27924024
- Notch1 (notch 1): chromatin immunoprecipitation assay, inferred by curator [GTRD, TRRUST]; PMID 19605688, 29087512, 27924024
- Nr0b2 (nuclear receptor subfamily 0, group B, member 2): chromatin immunoprecipitation assay, inferred by curator [GTRD, TRRUST]; PMID 14627819, 29087512, 27924024
- Nr5a2 (nuclear receptor subfamily 5, group A, member 2): chromatin immunoprecipitation assay, inferred by curator [GTRD, TRRUST]; PMID 24648413, 29087512, 27924024
- Pax5 (paired box 5): chromatin immunoprecipitation assay, inferred by curator [GTRD, TRRUST]; PMID 12477815, 29087512, 27924024, 18538592
- Ptcra (pre T cell antigen receptor alpha): inferred by curator [TRRUST]; PMID 29087512, 11490000
- Smarcc1 (SWI/SNF related BAF chromatin remodeling complex subunit C1): chromatin immunoprecipitation assay, inferred by curator [GTRD, TRRUST]; PMID 15016815, 29087512, 27924024
- Tcl1 (T cell lymphoma breakpoint 1): chromatin immunoprecipitation assay, inferred by curator [GTRD, TRRUST]; PMID 29087512, 27924024, 18483421
- Tcra (T cell receptor alpha chain): inferred by curator [TRRUST]; PMID 12566462, 29087512
- Tpt1 (tumor protein, translationally-controlled 1): chromatin immunoprecipitation assay, inferred by curator [GTRD, TRRUST]; PMID 18941177, 29087512, 27924024
- Ube2i (ubiquitin-conjugating enzyme E2I): chromatin immunoprecipitation assay, inferred by curator [GTRD, TRRUST]; PMID 27924024, 29087512, 10497239
- Ung (uracil DNA glycosylase): chromatin immunoprecipitation assay, inferred by curator [GTRD, TRRUST]; PMID 29087512, 27924024, 24747958
- Vcam1 (vascular cell adhesion molecule 1): chromatin immunoprecipitation assay, inferred by curator [GTRD, TRRUST]; PMID 23042815, 29087512, 27924024
